Transcription factor: MGA2 (Mga2p)
Species: Saccharomyces cerevisiae
Database: TFLink, small- and large-scale evidence

Targets (961):
LEU1 TCB2 SWI5 ERG4 GEP3 YVH1 RPL27A RPL17A YJU3 MCH4 ELO3 ZUO1 SCL1 ATO3 RPL35B AIM46 DSE2 BSC6 PGC1 HMS2 DUS4 RPL11A DFR1 TAF9 PMP2
CTT1 ABP1 ECM3 RPS12 MAE1 AUR1 YHM2 NHX1 STV1 ADI1 RPL42A SSU1 ORM2 ERD2 PAM18 RPS24B COS8 ERG5 TIF11 MNN11 RPL18B ERG1 SEC22 VHS3 HEK2
MRX9 CNA1 FAS2 UBC8 PRY2 ASC1 APE1 PGI1 AGA1 TYE7 HHT1 FUN26 DSK2 FUR1 RPS25B DFM1 ADE6 SHY1 RPL16B ESF2 PRM10 MEU1 RRI2 RXT2 YEL1
NSG2 POC4 RPT4 RPS29A ELO1 GPI18 RPL28 ERB1 OTU1 MPC3 GAS3 MNR2 KRE5 PHM6 HRD3 RPL37A RPS6A SNU13 TPK2 EDC2 SRN2 GRE3 TPC1 RPS20 RCN2
RPS1B UFD1 TRM1 AAR2 TMA17 MPT5 ATG5 SAM2 LSM1 GPM2 INO1 GFA1 TSL1 ULI1 RPS10B RLI1 FTR1 MDJ1 ATX2 SUT2 GCV2 ARE1 RPL7A SAM3 GIM5
HTB2 ATF2 SPL2 HSP82 RPA43 HTB1 UBX5 KTR2 RPS15 AHC1 ERV29 GNT1 MET2 BCY1 RPL4B DBP5 YPS1 LDS2 DDI1 SAF1 RPA49 APT1 RTC6 DDR48 SSA4
YPT52 RPN5 GPI8 RPL37B FBP26 EFM6 CMK1 PEP4 SMB1 RPS4A PLP2 RPL14B PRS2 WRS1 IDP3 FRA1 STM1 ZRC1 RTS3 RPI1 ALD5 HXT11 NSA1 VMA16 ISU2
RPL21B GAR1 SSE2 ATG39 RPS18B RPC31 ATG7 RPL5 LEE1 RPC37 GSC2 EMP70 UTP21 RRT8 NRG1 YHB1 PGA3 RPL25 AMN1 AIM2 VTC3 CRH1 ECM4 CCW22 FAA4
SGO1 RPL11B CAX4 VTC2 NCS2 RPL26A ULA1 TIM50 GLK1 LDH1 IGO1 CIT1 CHA1 CSE2 NOP10 GLN1 UGP1 FET4 SDS24 SUR1 MDL2 EFM5 LSM2 UBP15 RPS30A
PGM2 HUA1 BRX1 YME2 ACM1 SOL4 KEL3 RPL23A THI20 TSA2 PTP2 APE4 SND3 VOA1 EFM1 PFK26 YDC1 RPA34 NRM1 RPP2B VTS1 CHS1 MET5 HFD1 PHO11
CMP2 RPL22A IKS1 BOP2 ACO2 RPL24A MET10 GSY2 UGA1 ZRT2 TMA19 RPS21A GLC3 ILV5 FAA3 RPL31B SUR7 CSR2 HAS1 ECM1 FUN14 SMA2 PUT4 HMX1 RPS11B
RPL22B URA7 RNA1 EFR3 ACO1 PPT1 PFK2 LHS1 ECM27 POM34 GIS2 TKL2 RSA3 KEX2 ABZ1 RPL40A PEX27 FES1 UBP5 GAD1 NDI1 LOT5 SOL2 CUP2 BNA5
XYL2 RPS0B DLD1 CLP1 TRM8 YSC84 GRE1 HXT12 RAS2 FLC1 RPS11A PRM4 NBP1 RPS10A RPN12 HXT5 ATG19 ILM1 VTC4 RPC34 RPS22A YEH2 ALD6 VPS73 TMA10
SHE2 RPL8A RNY1 IMD2 RPL26B STE2 SHM2 RPL1B CIN2 AGX1 HHF1 RPL43A PET20 POF1 SLG1 VRG4 RRP17 RPL27B TIF5 GWT1 PFK27 XBP1 RPS18A JLP2 ICT1
PRS1 TSC10 STE4 PUT2 RCN1 IZH1 PDI1 ATG29 NTF2 HIR2 VPS54 ARE2 SNC1 NPT1 ATG33 AHA1 GPI13 FMP46 SNZ2 RRS1 SPG4 RPS27A TSA1 SGS1 TPS1
BAT1 ATR1 SYM1 SLY41 TPS2 KRE29 KRE33 ROX3 GCV3 FMS1 IRE1 RPS25A TY2A-DR3 KES1 HSP12 HPT1 RPP1B PRE7 NIS1 IMD3 BUD28 RPS29B CBF5 TRM732 HOR7
MMF1 PSE1 RPL15A ARC35 HIS3 DPH5 KAP123 OLE1 RPL14A DAN4 SSA1 RPL33B HRD1 PEP12 RPS21B ZRT1 NOP13 ELP6 SBP1 RPL3 DNL4 DUS3 PCL5 HIS7 ERG3
ARA2 PKR1 TPO4 MTR3 SOL1 YET2 PWP1 YBT1 YPT53 PHO86 TFS1 RPL19B RPL23B SEC62 TMC1 HAC1 PRX1 AGA2 BUD9 COQ2 LAG1 ICE2 ERP4 KDX1 AIM20
PLB3 ODC1 MPD1 DSE4 IRC23 ELP3 UBC9 GAS5 GGC1 CCS1 RPA135 RPL31A SYS1 RPS17A STI1 FLC2 OAR1 RPL6A RPL34A TUB4 HAL9 IMP2' AAH1 VMA7 SND2
AGP1 DDR2 GRE2 OST1 PUT1 MSP1 SER1 INM2 GRX1 PRM8 TRM112 TDA4 CPR8 MUD2 GLT1 PHO3 SCS7 GOT1 HSP150 SNZ3 NVJ1 RPS23B PHO8 DER1 MET14
VBA4 YPQ1 SED1 PMT4 DCS1 RPS19A VPS5 IMP4 BXI1 FRT2 AIM41 MRS6 RPL15B RNR1 FCY21 MGA2 EXG1 SSH1 CTF19 DOG1 SPI1 TIP20 IPI3 RRB1 GUT2
OSW1 ECM7 KNS1 BET1 THI11 FMP48 MPH1 ALT1 SNZ1 TDH1 TMA16 SPE4 MAC1 FMP40 MTD1 VHT1 REX3 THI4 SPS100 FCY2 SPT8 SSQ1 CRG1 REG2 PNC1
SER2 TIF3 NAM2 RPL42B RPL13B MCR1 CRN1 PHO5 EHT1 NOP58 UBP7 YPI1 IMD4 FMP33 PUN1 RPS0A FAA1 MNL1 RPL4A IRA2 DIM1 CPR6 RPS13 POM152 SVP26
IDP2 ERO1 RPS7B FUN19 RGI1 PRC1 EFB1 CAR1 RPL38 RDL1 UBA4 MLF3 GAS1 RPL6B RPF2 TPK1 ARB1 TEF4 ECM38 RIM21 MSW1 MNN9 PYK2 NNT1 USA1
THG1 SLC1 RPS17B ARA1 SSH4 NTH1 RPL29 BTN2 ERG9 UTP14 RPP1A TSC13 NRG2 NMD3 LAC1 MUP1 CTS1 NPL4 APE2 DUT1 THI12 RPL12A ALD2 NOP6 ITR2
SIL1 CYB2 UGA2 CPA1 TIF34 GLN3 RPS30B SPE2 ALB1 AIM17 CKI1 LSB1 COQ6 TRE1 RPL19A DAK1 MPM1 DRS1 TNA1 LAP2 RIM20 FEX2 STF2 AAD16 RPL9A
THR1 SSB2 PLB2 HTA2 TRP4 ERV14 HIS1 GDT1 PAU16 AIP1 CTP1 RPS14A ETT1 PHS1 GRX7 RPS3 TOS6 QDR2 BUD19 IES1 VRP1 YCK2 FMP42 NIP7 AIM34
RRN7 PAU24 MAG1 RPC10 RPL24B IMP2 IZH4 RPL17B RCK2 PYC1 RPB10 RPL36B BUD7 VMA3 ECL1 PBI2 KIN3 ARI1 NSR1 SCJ1 ECM22 GGA1 SSN3 RTC3 ATO2
RPL2A RPS8B PIN3 TFB4 AVT1 RIM11 RPL32 DSE3 TIP1 TRM12 YAP1801 RPS5 KRR1 SFB2 ADE1 PAD1 RPL43B PRS3 GIS4 RFU1 SUN4 DIC1 LCB5 RPL36A MSC3
RPS26B DLT1 RPL16A SPE3 PHO91 MSA1 MRP8 MRPL50 OST6 RPS28B ADD37 SOH1 PUS1 RPS9A IGD1 AIM44 ZWF1 HER1 KAR2 STE11 ERG26 RPS23A RPL20A RPS22B UBX6
LIP1 RTA1 RHO3 SIS1 GRX2 WHI2 OAC1 FCY1 CPS1 GDI1 SWI1 RPL1A PLB1 GUA1 SPG5 RPS4B ETR1 TMN3 POR2 CBR1 ADE12 DID4 FKH2 YGP1 PBP2
PXR1 PHM7 GLO1 LAP3 LAM5 EMG1 LSC2 RPL7B RPS6B BNA1 TSR2 BAT2 TFB2 SUL2 YIP3 NCE103 HSP42 RPS1A UTR2 IDI1 TY2A-OR2 RPL40B PEP8 GPP2 ADE13
GPH1 HYR1 ATF1 RPL20B VPH1 SSB1 KIN4 SRP102 SEC72 ERG20 NOP12 GPD1 MGR1 ILV3 PWP2 PHO12 ADE16 GIS1 ATG3 TIF35 VTC1 APP1 GLO4 IMA2 IZH2
NGL3 SUR2 GDA1 SYH1 FPR4 HHO1 UTP23 TIP41 MSS1 UTP15 RTC2 YSR3 UTP11 EGT2 FEX1 ARO4 YAH1 STE13 OM14 ADE4 GPX1 RRP5 FAS1 SKG6 CYT1
WTM2 NEW1 GET1 CAF120 IRC7 ADE17 GND2 MNT4 HSP104 RPS7A VPS62 RPP2A RPS14B KAP122 ALD3 MIH1 CHL4 RPS9B MSC1 RPB8 PHO84 RPL10 TIS11 ALD4 ALG8
NOP2 RPL34B NSG1 TDA1 TIR3 GSY1 RNT1 RKI1 HTA1 IRC24 SIP5 FET3 ADH3 AGP2 RPL13A OM45 RPL18A EAR1 OPI10 RPP0 RIM101 RPS16B VPS36 GOR1 RPS2
SST2 BFR1 LGE1 ARD1 STF1 YPS3 RPL9B LCL2 RPS8A RPL12B RIB1 GCD11 MNL2 RPS31 MTR4 DYN2 SWA2 BDH2 UBI4 MAK5 ATG17 RPL8B RPL21A LCB3 RPL30
YPT7 STB3 RPL33A PMP1 EGD1 CLD1 TOS3 RFS1 MEP1 KTR6 LSP1 RPS19B CIT2 YPR1 SAM4 PRE10 MRT4 YPC1 URK1 RPL2B GUK1 GAB1 CDC5 HOL1 SAC6
PRB1 YET1 STR3 SHE4 NOP56 SUI1 PHO90 URA5 LYS4 ELO2 OAZ1
